Phenotype: increased fatty acids level
Species: Mus musculus
Database: Mouse Genome Informatics, Mammalian Phenotype annotations of single-gene genotypes
Description: elevated concentration of aliphatic monocarboxylic acids derived from or contained in esterified form in an animal or vegetable fat, oil or wax; natural fatty acids commonly have a chain of 4 to 28 carbons (usually unbranched and even-numbered), which may be saturated or unsaturated
Identifier: MP:0005281
Synonyms: elevated fatty acid level; increased fatty acid level
Parent terms: is a abnormal fatty acids level; is a increased lipid level
Child terms with annotated genes: increased circulating free fatty acids level (108); increased muscle free fatty acids level (1); increased unsaturated fatty acids level (9); increased saturated fatty acids level (4); increased liver free fatty acids level (7)

Genes whose perturbation gives this phenotype (39):
- Abcd1 (ATP-binding cassette, sub-family D member 1): Abcd1<tm1Kds>/Y PMID:15489218; Abcd1<tm1Kan>/Y PMID:27124591
- Abcd2 (ATP-binding cassette, sub-family D member 2): Abcd2<tm1Apuj>/Abcd2<tm1Apuj> PMID:15489218
- Acadl (acyl-Coenzyme A dehydrogenase, long-chain): Acadl<tm1Uab>/Acadl<tm1Uab> PMID:11590124
- Acbd5 (acyl-Coenzyme A binding domain containing 5): Acbd5<tm1a(EUCOMM)Wtsi>/Acbd5<tm1a(EUCOMM)Wtsi> PMID:33244184
- Acot11 (acyl-CoA thioesterase 11): Acot11<tm1Deco>/Acot11<tm1Deco> PMID:22427358
- Acsbg1 (acyl-CoA synthetase bubblegum family member 1): Acsbg1<tm1Mld>/Acsbg1<tm1Mld> PMID:19167491
- Adck2 (aarF domain containing kinase 2): Adck2<tm1(KOMP)Vlcg>/Adck2<+> PMID:31480808
- Adtrp (androgen dependent TFPI regulating protein): Adtrp<em1Sagh>/Adtrp<em1Sagh> PMID:32152231
- Amacr (alpha-methylacyl-CoA racemase): Amacr<tm1Jkh>/Amacr<tm1Jkh> PMID:15016763
- Cd36 (CD36 molecule): Cd36<tm1Mfe>/Cd36<tm1Mfe> PMID:10383407; Cd36<tm1Mfe>/Cd36<tm1Mfe> PMID:12923231
- Cyp27a1 (cytochrome P450, family 27, subfamily a, polypeptide 1): Cyp27a1<tm1Elt>/Cyp27a1<tm1Elt> PMID:11001949
- Decr1 (2,4-dienoyl CoA reductase 1, mitochondrial): Decr1<tm1Jkh>/Decr1<tm1Jkh> PMID:19578400
- Fabp3 (fatty acid binding protein 3, muscle and heart): Fabp3<Gt(XE705)Byg>/Fabp3<Gt(XE705)Byg> PMID:21044951
- Fabp4 (fatty acid binding protein 4, adipocyte): Fabp4<tm1Brsp>/Fabp4<tm1Brsp> PMID:8910278
- Fads3 (fatty acid desaturase 3): Fads3<tm1a(KOMP)Wtsi>/Fads3<tm1a(KOMP)Wtsi> PMID:28838557
- Gk (glycerol kinase): Gk<tm1Wjc>/Y PMID:9302256
- Hadh (hydroxyacyl-Coenzyme A dehydrogenase): Hadh<tm1Csta>/Hadh<tm1Csta> PMID:20670938
- Hsd17b4 (hydroxysteroid (17-beta) dehydrogenase 4): Hsd17b4<tm1Baes>/Hsd17b4<tm1Baes> PMID:23777740
- Hsd3b7 (hydroxy-delta-5-steroid dehydrogenase, 3 beta- and steroid delta-isomerase 7): Hsd3b7<tm1Rus>/Hsd3b7<tm1Rus> PMID:17601774
- Il10 (interleukin 10): Il10<tm1Cgn>/Il10<tm1Cgn> PMID:16709607
- Lpin1 (lipin 1): Lpin1<fld>/Lpin1<fld> PMID:17130489; Lpin1<fld>/Lpin1<fld> PMID:2050689
- Mboat7 (membrane bound O-acyltransferase domain containing 7): Mboat7<tm1Arai>/Mboat7<tm1Arai> PMID:23097495
- Ndufa1 (NADH:ubiquinone oxidoreductase subunit A1): Ndufa1<tm1.1Nay>/Y PMID:28506826
- Ndufs6 (NADH:ubiquinone oxidoreductase core subunit S6): Ndufs6<Gt(AR0138)Wtsi>/Ndufs6<Gt(AR0138)Wtsi> PMID:22474353
- Pde3b (phosphodiesterase 3B, cGMP-inhibited): Pde3b<tm1Yhc>/Pde3b<tm1Yhc> PMID:17143332
- Pex1 (peroxisomal biogenesis factor 1): Pex1<tm1.1Sjms>/Pex1<tm1.1Sjms> PMID:24503136
- Pex10 (peroxisomal biogenesis factor 10): Pex10<m1Nisw>/Pex10<m1Nisw> PMID:25176044
- Pex7 (peroxisomal biogenesis factor 7): Pex7<tm1Rjaw>/Pex7<tm1Rjaw> PMID:12915479; Pex7<tm1Nbra>/Pex7<tm1Nbra> PMID:20060764
- Pnpla2 (patatin-like phospholipase domain containing 2): Pnpla2<tm1Rze>/Pnpla2<tm1Rze> PMID:21857651
- Pnpla3 (patatin-like phospholipase domain containing 3): Pnpla3<tm1.1Hobb>/Pnpla3<tm1.1Hobb> PMID:24917523
- Ppard (peroxisome proliferator activator receptor delta): Ppard<tm1Jps>/Ppard<tm1Jps> PMID:15001574
- Scp2 (sterol carrier protein 2, liver): Scp2<tm1Usee>/Scp2<tm1Usee> PMID:9553048; Scp2<tm1Kier>/Scp2<tm1Kier> PMID:17068117
- Sis (sucrase isomaltase): Sis<em1(IMPC)J>/Sis<em1(IMPC)J> PMID:34914943
- Slc2a2 (solute carrier family 2 (facilitated glucose transporter), member 2): Slc2a2<tm1Thor>/Slc2a2<tm1Thor> PMID:9354799
- Slc43a2 (solute carrier family 43, member 2): Slc43a2<Gt(258C1)Cmhd>/Slc43a2<Gt(258C1)Cmhd> PMID:25480797
- Tgfbr2 (transforming growth factor, beta receptor II): Tgfbr2<tm1Dgen>/Tgfbr2<+> PMID:19270708
- Tmlhe (trimethyllysine hydroxylase, epsilon): Tmlhe<em1Plaa>/Tmlhe<em1Plaa> PMID:34728372
- Txnip (thioredoxin interacting protein): Txnip<Hyplip1>/Txnip<Hyplip1> PMID:15173414
- Ucp3 (uncoupling protein 3 (mitochondrial, proton carrier)): Ucp3<tm1Lowl>/Ucp3<tm1Lowl> PMID:10748196

Further genes annotated to more specific terms (112):
- Ca7 (carbonic anhydrase 7)
- Eci1 (enoyl-Coenzyme A delta isomerase 1)
- Ank2 (ankyrin 2, brain)
- Adcyap1 (adenylate cyclase activating polypeptide 1)
- Kdm3a (lysine (K)-specific demethylase 3A)
- C1qtnf2 (C1q and tumor necrosis factor related protein 2)
- Ccdc80 (coiled-coil domain containing 80)
- Irs1 (insulin receptor substrate 1)
- Bmal1 (basic helix-loop-helix ARNT like 1)
- Nmu (neuromedin U)
- Scd1 (stearoyl-Coenzyme A desaturase 1)
- Ift25 (intraflagellar transport 25)
- Ap2a2 (adaptor-related protein complex 2, alpha 2 subunit)
- Tigit (T cell immunoreceptor with Ig and ITIM domains)
- Hadha (hydroxyacyl-CoA dehydrogenase trifunctional multienzyme complex subunit alpha)
- Ppara (peroxisome proliferator activated receptor alpha)
- Zdhhc4 (zinc finger, DHHC domain containing 4)
- Syce1l (synaptonemal complex central element protein 1 like)
- Lep (leptin)
- Kcnh3 (potassium voltage-gated channel, subfamily H (eag-related), member 3)
- Neu4 (sialidase 4)
- Col18a1 (collagen, type XVIII, alpha 1)
- Sdha (succinate dehydrogenase complex, subunit A, flavoprotein (Fp))
- Apol6 (apolipoprotein L 6)
- Bscl2 (BSCL2 lipid droplet biogenesis associated, seipin)
- Map3k1 (mitogen-activated protein kinase kinase kinase 1)
- Angptl6 (angiopoietin-like 6)
- Tbc1d4 (TBC1 domain family, member 4)
- 3930402G23Rik (RIKEN cDNA 3930402G23 gene)
- G0s2 (G0/G1 switch gene 2)
- Ecscr (endothelial cell surface expressed chemotaxis and apoptosis regulator)
- Mfsd2a (MFSD2 lysolipid transporter A, lysophospholipid)
- Ncor1 (nuclear receptor co-repressor 1)
- Insr (insulin receptor)
- Ccdc18 (coiled-coil domain containing 18)
- Polr2h (polymerase (RNA) II (DNA directed) polypeptide H)
- Lipe (lipase E, hormone sensitive type)
- Sar1b (secretion associated Ras related GTPase 1B)
- Zeb1 (zinc finger E-box binding homeobox 1)
- Nos3 (nitric oxide synthase 3, endothelial cell)
- Mgat4a (mannoside acetylglucosaminyltransferase 4, isoenzyme A)
- Gfm1 (G elongation factor, mitochondrial 1)
- Them5 (thioesterase superfamily member 5)
- Arv1 (ARV1 homolog, fatty acid homeostasis modulator)
- Dap (death-associated protein)
- H1f10 (H1.10 linker histone)
- Hrh1 (histamine receptor H1)
- Zfp346 (zinc finger protein 346)
- Elovl2 (ELOVL fatty acid elongase 2)
- Agtrap (angiotensin II, type I receptor-associated protein)
- Msx1 (msh homeobox 1)
- Fgf21 (fibroblast growth factor 21)
- Plin5 (perilipin 5)
- Tbc1d22a (TBC1 domain family, member 22a)
- Klc2 (kinesin light chain 2)
- Osmr (oncostatin M receptor)
- Apc (APC, WNT signaling pathway regulator)
- Ccdc120 (coiled-coil domain containing 120)
- Pdk4 (pyruvate dehydrogenase kinase, isoenzyme 4)
- Rpn2 (ribophorin II)
- Frrs1 (ferric-chelate reductase 1)
- Pex11a (peroxisomal biogenesis factor 11 alpha)
- Gck (glucokinase)
- Csf2 (colony stimulating factor 2 (granulocyte-macrophage))
- Pgrmc1 (progesterone receptor membrane component 1)
- Ppargc1b (peroxisome proliferative activated receptor, gamma, coactivator 1 beta)
- Arrb2 (arrestin, beta 2)
- Ldlr (low density lipoprotein receptor)
- Dctn4 (dynactin 4)
- Dhx30 (DExH-box helicase 30)
- Ccar2 (cell cycle activator and apoptosis regulator 2)
- C3 (complement component 3)
- Ypel4 (yippee like 4)
- Bco1 (beta-carotene oxygenase 1)
- Kmt2b (lysine (K)-specific methyltransferase 2B)
- Neu2 (neuraminidase 2)
- Cpt1a (carnitine palmitoyltransferase 1a, liver)
- Nucb2 (nucleobindin 2)
- Foxa2 (forkhead box A2)
- Prkaa2 (protein kinase, AMP-activated, alpha 2 catalytic subunit)
- Tlr2 (toll-like receptor 2)
- Fam13a (family with sequence similarity 13, member A)
- Trmt10a (tRNA methyltransferase 10A)
- Sidt2 (SID1 transmembrane family, member 2)
- Sgms2 (sphingomyelin synthase 2)
- Ankrd26 (ankyrin repeat domain 26)
- Zfp637 (zinc finger protein 637)
- Pparg (peroxisome proliferator activated receptor gamma)
- Ralgapa1 (Ral GTPase activating protein, alpha subunit 1)
- Ppil3 (peptidylprolyl isomerase (cyclophilin)-like 3)
- Lonrf3 (LON peptidase N-terminal domain and ring finger 3)
- Irs2 (insulin receptor substrate 2)
- Mc4r (melanocortin 4 receptor)
- Nadk2 (NAD kinase 2, mitochondrial)
- Npy1r (neuropeptide Y receptor Y1)
- Itga8 (integrin alpha 8)
- Aldh2 (aldehyde dehydrogenase 2, mitochondrial)
- Gt(ROSA)26Sor (gene trap ROSA 26, Philippe Soriano)
- Nfkb1 (nuclear factor of kappa light polypeptide gene enhancer in B cells 1, p105)
- Adipoq (adiponectin, C1Q and collagen domain containing)
- Cavin1 (caveolae associated 1)
- Ces1g (carboxylesterase 1G)
- Dnajc9 (DnaJ heat shock protein family (Hsp40) member C9)
- Hbs1l (Hbs1-like (S. cerevisiae))
- Lepr (leptin receptor)
- Epm2a (epilepsy, progressive myoclonic epilepsy, type 2 gene alpha)
- Tyk2 (tyrosine kinase 2)
- Ap4e1 (adaptor-related protein complex AP-4, epsilon 1)
- Lipa (lipase A, lysosomal acid type)
- Plscr3 (phospholipid scramblase 3)
- Lgals7 (lectin, galactose binding, soluble 7)
- Abcg8 (ATP binding cassette subfamily G member 8)
